Set: extraosseous osteosarcoma
Species: Homo sapiens
Database: Harmonizome dataset DISEASES Text-mining Gene-Disease Association Evidence Scores
Set type: disease
Association: gene-disease associations from automated text-mining of biomedical literature
Measurement: association by text-mining

Genes (10):
PTPRC, KRT8, KRT20, KRT7, MDM2, ALPG, ALPP, ALPL, CDK4, ERBB2
